ventral hyoid arch
Danio rerio, ZFIN single-gene phenotypes, by affected structure or process

Identifier: ZFA:0001402
Synonyms: ventral visceral arch 2
Parent terms: is a anatomical entity; is a anatomical cluster; part of pharyngeal arch 2 skeleton
Child terms with annotated genes: basihyal bone (8); branchiostegal ray (31); ceratohyal bone (29); epihyal (1); hypohyal bone (2); ceratohyal cartilage (284); basihyal cartilage (43); interhyal cartilage (10)
Aspect: zebrafish anatomy
Further genes annotated only to more specific terms: 327

Genes whose perturbation gives this phenotype (5):
- edn1 (endothelin 1): (morphology) edn1<tf216b/tf216b> ZDB-PUB-981208-27; (mislocalised) edn1<tf216b/tf216b>; el10Tg; y1Tg ZDB-PUB-170715-7
- furina (furin, paired basic amino acid cleaving enzyme a): (morphology) furina<td204e/td204e> ZDB-PUB-981208-27
- kmt2d (lysine methyltransferase 2D): (malformed) kmt2d<zy59/zy59> (AB) ZDB-PUB-190904-3; (lacks parts or has fewer parts of type ceratobranchial cartilage) kmt2d<zy59/zy59> (AB) ZDB-PUB-190904-3
- plcb3 (phospholipase C, beta 3 (phosphatidylinositol-specific)): (morphology) plcb3<tg203e/tg203e> ZDB-PUB-981208-27
- sox32 (SRY-box transcription factor 32): (decreased size) sox32<ta56/ta56>; y1Tg ZDB-PUB-120106-5; (decreased size) sox32<ta56/ta56>; kca4Tg/+ ZDB-PUB-120106-5; (decreased size) sox32<ta56/ta56>; el137Tg; kca4Tg/+ ZDB-PUB-120106-5
